Organism: Mus musculus
Source: miEAA, GO Annotations indirect mature

microRNAs (6):
- mmu-miR-3473c
- mmu-miR-146a-5p
- mmu-miR-1192
- mmu-miR-495-3p
- mmu-miR-9-5p
- mmu-miR-26a-5p

microRNA set: regulation of synaptic signaling by nitric oxide (GO:0150045)
